Organism: Homo sapiens
Source: Orphanet rare diseases and associated genes

Associated genes (1):
- ADK (adenosine kinase): disease-causing germline mutation(s) (loss of function), PMID:21963049

Disease: Hypermethioninemia encephalopathy due to adenosine kinase deficiency
Hypermethioninemia encephalopathy due to adenosine kinase deficiency is a rare inborn error of metabolism disorder characterized by persistent hypermethioninemia with increased levels of S-adenosylmethionine and S-adenosylhomocysteine which manifests with encephalopathy, severe global developmental delay, mild to severe liver dysfunction, hypotonia and facial dysmorphism (most significant is frontal bossing, macrocephaly, hypertelorism and depressed nasal bridge). Epileptic seizures, hypoglycemia and/or cardiac defects (pulmonary stenosis, atrial and/or ventricular septal defect, coarctation of the aorta) may be associated. Clinical picture may range from neurological symptoms only to multi-organ involvement.
Identifier: ORPHA:289290
Parent terms: is a Disorder of methionine cycle and sulfur amino acid metabolism; is a Neurometabolic disease
